# ULIT_126, allen brain

Organism: Homo sapiens
Source: Human Reference Atlas ASCT+B tables
Organ: allen brain
References: Siletti, Kimberly et al. 2022. "Transcriptomic diversity of cell types across the adult human brain." bioRxiv. https://doi.org/10.1101/2022.10.12.511898; https://doi.org/10.1101/2022.10.12.511898

Gene markers (3):
AJ006998.2 RP11-120L14.1 RP11-632B21.2

Located in: cerebral cortex
